# ZNF74 (zinc finger protein 74)

Organism: Homo sapiens
Source: ChEA3 tissue library, skin
Content: genes co-expressed with the factor in samples of this tissue

Co-expressed genes (300):
RP1-292B18.1, TIMM50, ACVR2B, RP11-334E6.2, ADD2, AC073055.2, CTAGE7P, EIF4BP9, CYCSP35, OR8B5P, ZPLD1, STK33P1, RND2, CBX2, ARID3B, CTSLP2, AC138517.6, PIPOX, OGDHL, FGF18, RPL21P120, NR6A1, RIMS4, FAM178B, MYOG,
SNRPN, PAK3, B3GALT1, FGFR4, GRM3, IGF2BP1, LIN28B, SALL2, MARVELD3, SALL4, RP11-43P5.1, CHST5, GALNT17, PHF21B, RCOR2, NIPSNAP1, ZIC5, MAD2L2, CECR2, LIN28A, CAMKV, HNRNPA1P40, CTD-2369P2.10, VASH2, CENPV,
ELAVL3, TRIM71, ZFP42, RP11-113I24.1, COA6, RP11-554D14.2, MYADML, RP11-680E19.1, PIF1, CCNJL, HAGH, GABRB3, ZNF491, KNOP1, PDZD4, PHC1, TUBB2B, FAM124A, USP44, FZD5, ROR1, ZNF578, VRTN, ZNF48, KIF1A,
FAM120A2P, PHC1P1, MYCLP1, CDRT4, BNIP3P9, ZIC2, RAC3, BLM, RPGRIP1, HSP90AB7P, CADM2, CRIPTO, MSX2P1, RP11-93O17.2, PKDCC, CBS, CCDC38, CACNG5, BEND4, ERVMER34-1, TUNAR, ATP1B2, GRID2, CRIP3, UBTFL9,
SYT6, ARID3A, DPPA4, RAB17, PDE9A, GNG4, GPR85, PRSS44P, SELENOV, RP4-673D20.6, RP11-397K18.1, TTLL4, UNC5D, ATCAY, ZSCAN10, CNTNAP2, CTD-2206N4.4, RNASEH2B, ZIC3, YBX2, CALB1, LA16C-349E11.1, PATZ1, CRYGEP, RP11-284L19.1,
KLHL23, SLC2A4, BCORP1, BCDIN3D, KIF5C, ZDHHC19, KIAA1210, EHMT2, KLHDC7A, REX1BD, N4BP3, CRMP1, PRDM14, CENPVL1, RP11-141O19.1, NKAIN1, ZSCAN4, RHOXF2B, AASS, PRM1, SEPHS1, JPH3, KIRREL2, FANCD2, RP5-1155K23.4,
NMRK2, RUNDC3A, GINS4, FGF8, RP5-994D16.11, CELSR3, NANOG, IGSF1, DNAAF2, RP11-473P24.2, TNNI3, NOL4, UNC13A, KDM1A, TAFA4, SCAMP5, FAM131B, PFAS, DNMT3B, FBXL15, OTX2, ASRGL1, IGF2BP3, DCUN1D3, L1TD1,
SLC2A3, PDGFA, SRRM3, RIMKLA, ZDHHC22, ENHO, NELFA, ZCCHC3, C16orf96, SYT1, JAKMIP2, CCDC92B, PROKR1, RP1-296G17.3, CACNA1E, LL0XNC01-16G2.1, NOS1AP, HAUS5, C13orf42, ENTREP2, CRYGB, RP11-554D14.3, PAK5, PODXL, KCNQ2,
SLC7A3, GAL3ST3, PRSS50, CHST8, PRMT1, PPM1E, B3GNT7, WNK3, PRELID3BP2, SPATA21, RPL39L, OAZ2, USP28, RP11-240B13.2, SHD, PODXL2, ANKRD24, MSANTD3-TMEFF1, JADE1, TERF1, CARHSP1, NASP, MTHFD2P1, CH17-60O17.11, IGHVII-44-2D,
NICN1, TRIM24, SNRPA, PPM1N, CTD-2561J22.2, NLN, ATP1A3, RP4-800G7.2, CNMD, PRSS46P, ETV4, ALPL, FAM169A, MAGEL2, KLKB1, LHFPL4, MGME1, RP11-651P23.4, PABPC1L2B, PARP1, TMEM178B, LGI1, RASL11B, RP11-616M22.10, ARHGAP44,
TRIM28, RCN2, CRABP1, CCNB1IP1, CHST4, PLEKHJ1, HIC2, BRSK2, UBE2O, AURKB, POLR3G, NLGN4X, SCN4A, CRYGD, SEZ6L2, GH2, LRFN2, VARS2, NLGN3, NAP1L3, ZNF687, RP1-302G2.5, MCRIP2P1, C19orf84, FGFBP3,
DOC2B, MEX3A, DNM1P46, NUP210, VWDE, FAM236A, MRPS23, ANKRD18CP, ZNF496, TEX15, SYT3, LRRC3B, ARHGAP8, HTR7, EFR3B, CDCA4P3, JPH4, CDT1, PCYT1B, TNIK, COL26A1, CA14, ATP5F1A, RAB3C, SMPDL3B
